Organism: Drosophila melanogaster
Source: Gene Ontology annotations
Aspect: cellular component
Evidence codes: IDA direct assay; ISS sequence or structural similarity

Genes annotated directly (3):
- sas (stranded at second): is active in, IDA PMID:37326306
- sona (sol narae): located in, IDA PMID:31332194
- wls (wntless): located in, IDA PMID:22437826

Genes annotated directly: located in, ISS (8):
- Acph-1 (Acid phosphatase 1)
- Argp (Arginine phosphatase)
- CG3534 (uncharacterized protein)
- CG3544 (uncharacterized protein)
- CG9452 (uncharacterized protein)
- Mipp1 (Multiple inositol polyphosphate phosphatase 1)
- Mipp2 (Multiple inositol polyphosphate phosphatase 2)
- Prx1 (Peroxiredoxin 1)

GO term: extracellular exosome
A vesicle that is released into the extracellular region by fusion of the limiting endosomal membrane of a multivesicular body with the plasma membrane. Extracellular exosomes, also simply called exosomes, have a diameter of about 40-100 nm.
Identifier: GO:0070062
Synonyms: exosome; extracellular vesicular exosome
Parent terms: is a extracellular vesicle
